Organism: Rattus norvegicus
Source: miEAA, GO Annotations indirect mature

microRNAs (1):
rno-miR-145-5p

microRNA set: excitatory chemical synaptic transmission (GO:0098976)
